Organism: Homo sapiens
Source: HGNC gene groups

Members (4):
BAZ1A, CHRAC1, POLE3, SMARCA5

Gene group: Chromatin accessibility complex
ATP-dependent chromatin remodeling complex required for efficient DNA replication through highly condensed chromatin. It facilitates this process by mediating the sliding of nucleosomes from an end position to the center of a 248 base pair rDNA without causing major trans displacement of histones. References: PMID:10880450.
Identifier: HGNC group 1633
Parent terms: subgroup of ISWI complexes
